# PSMD6

Organism: Homo sapiens
Source: miEAA, NPInter mature

microRNAs (3):
- hsa-miR-219a-5p
- hsa-miR-331-3p
- hsa-miR-382-5p
